# Farber disease

Organism: Homo sapiens
Source: Orphanet rare diseases and associated genes

A subcutaneous tissue disease characterized by a spectrum of clinical signs ranging from the classical triad of painful and progressively deformed joints, subcutaneous nodules, and progressive hoarseness (due to laryngeal involvement) that presents in infancy, to varying phenotypes with respiratory and neurologic involvement.

Associated genes (1):
- ASAH1 (N-acylsphingosine amidohydrolase 1): disease-causing germline mutation(s), PMID:24355074

Identifier: ORPHA:333
Parent terms: is a Sphingolipidosis; is a Genetic subcutaneous tissue disorder; is a Neurometabolic disease; is a Sphingolipidosis with epilepsy; is a Rare syndromic intellectual disability without multiple congenital anomalies/dysmorphic syndrome; is a Rare disorder with progressive generalized retinal disorder as a major feature; is a Subcutaneous tissue disease
